positive regulation of lymphocyte chemotaxis
Rattus norvegicus, Gene Ontology annotations

Any process that activates or increases the frequency, rate or extent of lymphocyte chemotaxis.

Identifier: GO:0140131
Parent terms: is a positive regulation of leukocyte chemotaxis; is a regulation of lymphocyte chemotaxis; is a positive regulation of lymphocyte migration
Regulates: positively regulates lymphocyte chemotaxis
Child terms with annotated genes: positive regulation of T cell chemotaxis (14); positive regulation of natural killer cell chemotaxis (6); positive regulation of B cell chemotaxis (3)
Aspect: biological process
Evidence codes: ISO sequence orthology

Genes annotated directly (1):
- Nedd9 (neural precursor cell expressed, developmentally down-regulated 9): involved in, ISO

Further genes annotated to more specific terms (20):
- Adam10 (ADAM metallopeptidase domain 10)
- Adam17 (ADAM metallopeptidase domain 17)
- Ccl21 (C-C motif chemokine ligand 21)
- Ccl27 (C-C motif chemokine ligand 27)
- Ccl3 (C-C motif chemokine ligand 3)
- Ccl4 (C-C motif chemokine ligand 4)
- Ccl5 (C-C motif chemokine ligand 5)
- Ccl7 (C-C motif chemokine ligand 7)
- Ccr2 (C-C motif chemokine receptor 2)
- Cxcl13 (C-X-C motif chemokine ligand 13)
- Cxcl14 (C-X-C motif chemokine ligand 14)
- Il4 (interleukin 4)
- Oxsr1 (oxidative stress responsive kinase 1)
- Ptk2b (protein tyrosine kinase 2 beta)
- Stk39 (serine threonine kinase 39)
- Tmem102 (transmembrane protein 102)
- Tnfsf14 (TNF superfamily member 14)
- Wnk1 (WNK lysine deficient protein kinase 1)
- Wnt5a (Wnt family member 5A)
- Xcl1 (X-C motif chemokine ligand 1)
